# interleukin-6 binding

Organism: Gallus gallus
Source: Gene Ontology annotations
Aspect: molecular function
Evidence codes: IBA biological aspect of ancestor; IEA electronic annotation

Binding to interleukin-6.

Genes annotated directly (2):
- IL6R (interleukin 6 receptor): enables, IBA; IEA
- IL6ST (interleukin 6 signal transducer): contributes to, IBA; IEA

Identifier: GO:0019981
Synonyms: IL-6 binding
Parent terms: is a growth factor binding; is a cytokine binding
